cellular response to interleukin-8
Homo sapiens, Gene Ontology annotations

Any process that results in a change in state or activity of a cell (in terms of movement, secretion, enzyme production, gene expression, etc.) as a result of an interleukin-8 stimulus.

Identifier: GO:0098759
Synonyms: cellular response to IL-8
Parent terms: is a cellular response to cytokine stimulus; is a response to interleukin-8
Child terms with annotated genes: interleukin-8-mediated signaling pathway (6)
Aspect: biological process
Evidence codes: IDA direct assay

Genes annotated directly (1):
- EGR1 (early growth response 1): involved in, IDA PMID:20363028

Further genes annotated to more specific terms (6):
GNAI1, RAF1, CXCL8, CXCR2, PIK3CA, CXCR1
